Organism: Danio rerio
Source: Gene Ontology annotations
Aspect: biological process
Evidence codes: IDA direct assay; ISS sequence or structural similarity

Genes annotated directly (3):
- henmt1 (HEN methyltransferase 1): involved in, IDA PMID:20859253
- mepcea (methylphosphate capping enzyme a): involved in, ISS
- mettl14 (methyltransferase 14, N6-adenosine-methyltransferase non-catalytic subunit): involved in, ISS

Further genes annotated to more specific terms (31):
- si:ch211-225b11.4 (si:ch211-225b11.4)
- trmt5 (tRNA methyltransferase 5)
- nsun3 (NOP2/Sun RNA methyltransferase 3)
- ftsj3 (FtsJ RNA 2'-O-methyltransferase 3)
- trmt10a (tRNA methyltransferase 10A)
- tarbp1 (TAR (HIV-1) RNA binding protein 1)
- ftsj1 (FtsJ RNA 2'-O-methyltransferase 1)
- rnmt (RNA (guanine-7-) methyltransferase)
- tgs1 (trimethylguanosine synthase 1)
- wdr4 (WD repeat domain 4)
- dimt1l (DIM1 dimethyladenosine transferase 1-like (S. cerevisiae))
- fdxacb1 (ferredoxin-fold anticodon binding domain containing 1)
- trmt61b (tRNA methyltransferase 61B)
- mettl5 (methyltransferase 5, N6-adenosine)
- trmt10b (tRNA methyltransferase 10B)
- larp7 (La ribonucleoprotein 7, transcriptional regulator)
- alkbh8 (alkB homolog 8, tRNA methyltransferase)
- mrm1 (mitochondrial rRNA methyltransferase 1 homolog (S. cerevisiae))
- mettl1 (methyltransferase 1, tRNA methylguanosine)
- tyw3 (tRNA-yW synthesizing protein 3 homolog (S. cerevisiae))
- nop2 (NOP2 nucleolar protein homolog (yeast))
- tyw2 (tRNA wybutosine-synthesizing protein 2)
- nsun5 (NOP2/Sun RNA methyltransferase 5)
- dalrd3 (DALR anticodon binding domain containing 3)
- wdr6 (WD repeat domain 6)
- trmt44 (tRNA methyltransferase 44 homolog)
- tfb1m (transcription factor B1, mitochondrial)
- nsun6 (NOP2/Sun RNA methyltransferase 6)
- trmt6 (tRNA methyltransferase 6 non-catalytic subunit)
- mettl2a (methyltransferase 2A, methylcytidine)
- gtpbp3 (GTP binding protein 3, mitochondrial)

GO term: RNA methylation
Posttranscriptional addition of a methyl group to either a nucleotide or 2'-O ribose in a polyribonucleotide. Usually uses S-adenosylmethionine as a cofactor.
Identifier: GO:0001510
Parent terms: is a RNA modification; is a macromolecule methylation
Child terms with annotated genes: tRNA methylation (19); rRNA methylation (9); 7-methylguanosine cap hypermethylation (1); RNA (guanine-N7)-methylation (3); snRNA methylation (1)
